microRNA set: mir-574
Organism: Homo sapiens
Source: miEAA, miRBase Family precursor

microRNAs (1):
- hsa-mir-574
